MSppaa
Caenorhabditis elegans, WormBase anatomy annotations

embryonic cell

Identifier: WBbt:0006531
Parent terms: is a embryonic cell

Genes expressed here (4):
- med-1 (GATA-type domain-containing protein): WBPaper00004636
- elt-6 (Transcription factor elt-6): WBPaper00004833
- hlh-2 (Helix-loop-helix protein hlh-2): WBPaper00002826
- egl-18 (Putative transcription factor egl-18): WBPaper00004833

Genes expressed here: WBPaper00040986 (30):
alr-1 B0310.2 ceh-43 cnd-1 die-1 dpl-1 dsl-1 egl-27 eor-1 F16B12.6 F21D5.9 hmg-1.2 irx-1 isw-1 lin-11 lin-13 lir-2 lsy-27 mep-1 mml-1 myrf-2 nfyb-1 pbrm-1 pes-1 pha-4
ref-2 sma-9 swsn-7 T22C8.3 tbx-11
